Organism: Schizosaccharomyces pombe
Source: PomBase single-locus phenotype annotations

Genes whose perturbation gives this phenotype (26):
- alg6 (glucosyltransferase Alg6): alg6delta (deletion, microscopy) PMID:23697806
- arp42 (SWI/SNF and RSC complex subunit Arp42): arp42delta (deletion, microscopy) PMID:23697806
- bzz1 (diacylglycerol-binding protein Bzz1): bzz1delta (deletion, cell growth assay) PMID:21885283
- cap1 (adenylyl cyclase-associated protein Cap1): cap1delta (deletion, microscopy) PMID:26542710
- cdc15 (F-BAR domain protein Cdc15): cdc15delta (deletion, cell growth assay) PMID:21885283
- cdc3 (profilin): cdc3-313 (unknown, Not assayed or wild type, microscopy) PMID:9200612
- cdc8 (tropomyosin): cdc8-382 (unknown, Not assayed or wild type, microscopy) PMID:9200612
- chr4 (SEL1/TPR repeat protein1, 3-beta-glucan synthase regulatory factor Chf3/Chr4): cfh3+ (wild_type, Overexpression, microscopy) PMID:22905165
- dad5 (DASH complex subunit Dad5): dad5delta (deletion, microscopy) PMID:23697806
- emc6 (protein Emc6): emc6delta (deletion, microscopy) PMID:23697806
- erd1 (EXS domain-containing protein): erd1delta (deletion, microscopy) PMID:23697806
- lac1 (sphingosine N-acyltransferase Lac1): lac1delta (deletion, microscopy) PMID:23697806
- med6 (mediator complex subunit Med6): med6delta (deletion, microscopy) PMID:23697806
- meu29 (protein meu29): meu29delta (deletion, microscopy) PMID:23697806
- nop52 (Nop52 family nucleolar protein): nop52delta (deletion, microscopy) PMID:23697806
- nrf1 (vacuolar transporter chaperone (VTC) complex, GTPase regulator subunit Nrf1): nrf1+ (wild_type, Overexpression, microscopy) PMID:10628977
- orb6 (serine/threonine protein kinase Orb6): orb6-as2 (amino_acid_mutation, microscopy) PMID:19646873
- pom1 (DYRK family cell polarity protein kinase Pom1): pom1delta (deletion, microscopy) PMID:14663827
- pps1 (CDP-diacylglycerol-serine O-phosphatidyltransferase Pps1): pps1delta (deletion, microscopy) PMID:17905925
- rga2 (putative Rho-type GTPase-activating protein Rga2): rga2+ (wild_type, Overexpression, microscopy) PMID:18793338
- spc2 (signal peptidase subunit Spc2): spc2delta (deletion, microscopy) PMID:23697806
- ssp1 (calcium/calmodulin-dependent (CaMKK) protein kinase Ssp1): ssp1delta (deletion, microscopy) PMID:10233158
- stc1 (CLRC complex-Argonaute linker protein Stc1): stc1delta (deletion, microscopy) PMID:23697806
- tea1 (cell end marker Tea1): tea1delta (deletion, microscopy) PMID:14663827
- ubr1 (N-end-recognizing protein, UBR ubiquitin-protein ligase E3 Ubr1): ubr1delta (deletion, microscopy) PMID:23697806
- yam8 (plasma membrane stretch-activated calcium ion channel Yam8): ehs1-1 (amino_acid_mutation, microscopy) PMID:11016847

Further genes annotated to more specific terms (11):
- arp3 (ARP2/3 actin-organizing complex actin-related protein subunit Arp3)
- cdc12 (cytokinetic formin Cdc12)
- acp1 (F-actin-capping protein alpha subunit)
- apl3 (AP-2 adaptor complex subunit Alp3)
- wsp1 (actin assembly factor)
- fim1 (fimbrin)
- end4 (clathrin adaptor End4)
- sec3 (exocyst complex subunit Sec3)
- adf1 (cofilin)
- dip1 (endocytosis protein Dip1)
- myo1 (myosin I myo1)

Phenotype: abnormal actin cortical patch localization during vegetative growth
A cellular process phenotype observed in the vegetative growth phase of the life cycle in which actin cortical patch localization is abnormal.
Identifier: FYPO:0000190
Synonyms: abnormal actin cortical patch localisation during vegetative growth; abnormal actin patch localization during vegetative growth; abnormal F-actin patch localization during vegetative growth
Parent terms: is a abnormal actin cytoskeleton organization during vegetative growth; is a localization phenotype during vegetative growth
Child terms with annotated genes: abnormal actin cortical patch internalization (10); abnormal actin cortical patch localization during mitosis (4); inviable after spore germination, without cell division, with abnormal cell morphology and abnormal actin cortical patch localization (1); decreased rate of actin cortical patch localization (2); undirected actin cortical patch movement (1)
